# SETD7 (SET domain containing 7, histone lysine methyltransferase)

Organism: Homo sapiens
Source: TFLink, small- and large-scale evidence

Targets (802):
ACADVL, ACIN1, ACOT13, ACSL3, ACTB, ACTG1, ACTN4, ACYP2, ADAP1, ADI1, ADM5, AGBL2, AGPAT3, AHCY, AKAP8, AKIP1, ALDOA, ALG5, AMDHD2, AMZ2, ANKRD12, ANKRD13D, ANKRD37, ANP32B, AP4M1,
APEH, APOM, ARFGAP2, ARHGEF19, ARHGEF40, ARID1B, ARID3B, ARL6IP1, ARPC1A, ARPC1B, ARRDC3, ARSD, ASMTL, ATL2, ATN1, ATP1A1, ATP5MC3, ATP6V1A, ATXN7L3, AURKAIP1, AVIL, AXIN2, B3GALT4, B4GAT1, BAG6,
BBS4, BCL2L1, BCL2L2, BCL9L, BCLAF1, BHLHE40, BICRA, BKGD, BMP2K, BOLA1, BOP1, BRD2, BRICD5, BSG, BTF3, BUB1, C11orf98, C12orf57, C14orf93, C16orf95, C18orf32, C19orf48P, C5orf24, C6orf136, C8orf82,
CACNG8, CACYBP, CAPN15, CAPNS1, CBL, CBX3, CBX5, CCAR2, CCDC106, CCDC17, CCDC34, CCND1, CCNL1, CCT8, CD24, CD37, CD68, CDC42EP2, CDC42EP3, CDC6, CDCA5, CDH24, CERS5, CFAP68, CFL1,
CHCT1, CHD2, CHD8, CHEK1, CHERP, CHMP2A, CHMP4A, CHPF2, CHTF8, CIRBP, CLASP1, CLDND2, CLK3, CLP1, CLTA, CLTC, CMTM3, CNOT3, CNP, COMMD5, COPS3, COX19, COX20, COX4I1, CPAP,
CREBZF, CREM, CRLF3, CSK, CSKMT, CSNK1D, CSNK1E, CSNK1G1, CSNK2B, CSRNP2, CUL4A, CXorf38, CYB5R2, CYRIB, CYTH2, DALRD3, DAZAP2, DCP1A, DCP1B, DDAH2, DDB1, DDIT4, DDOST, DDX17, DDX39B,
DDX3X, DDX54, DDX59, DECR2, DENND2B, DEPDC1B, DEPDC5, DERL3, DERPC, DHFR, DHRS11, DHX9, DIDO1, DKKL1, DNAH10, DNAJA2, DNAJB14, DNASE1, DNM1, DPY19L3, DPYSL2, DRC8, DTD1, DUSP6, DUT,
DVL2, DYNLL1, DYNLL2, DYNLRB1, DYRK1B, EDC4, EEF1A1, EEF1AKMT1, EEF1D, EFHC1, EIF1, EIF4A1, EIF4A2, EIF4A3, EIF5, EIF5A, ELF1, ELF2, ELL3, EMC8, EME2, ENOX2, EOGT, EPC2, EPHA1,
EPHX3, EPM2AIP1, EPN1, ERCC1, ERGIC3, ESYT1, EXOSC6, EXOSC8, FAM117B, FAM13B, FAM174C, FAM193B, FAM20A, FAN1, FASN, FBXL14, FBXW2, FBXW9, FDXACB1, FER, FGFR1, FLAD1, FLNA, FLOT1, FMC1,
FPGS, FTSJ3, GABARAP, GABPB1, GAD1, GAL3ST4, GALE, GAPDH, GAREM2, GART, GATA4, GCN1, GDPD3, GEMIN6, GFPT2, GGA3, GLUL, GPANK1, GPATCH4, GPC4, GPX1, GPX4, GRB2, GRSF1, GRWD1,
GSK3B, GTPBP1, GZMM, H1-10, H1-3, H1-4, H1-5, H2AC11, H2AC12, H2AC14, H2AC20, H2AC21, H2AC4, H2AC6, H2AC7, H2AZ1, H2AZ2, H2BC11, H2BC12, H2BC13, H2BC14, H2BC17, H2BC18, H2BC21, H2BC4,
H3-3A, H3C1, H4C1, HAND2, HDAC4, HERC1, HERPUD1, HES6, HEXIM1, HEXIM2, HIF1A, HIGD2B, HMGA1, HMGB1, HMGN1, HMGN2, HNRNPA1, HNRNPA2B1, HNRNPC, HNRNPF, HNRNPH1, HNRNPH3, HNRNPU, HNRNPUL1, HSD17B1,
HSD17B14, HSP90AA1, HSPA5, HUS1, HUWE1, IAH1, ID4, IER2, IER5L, IL17RD, IMPDH2, ING1, ING5, INO80, INPP5E, INPP5K, INTS10, ISCA1, ISG20L2, IST1, ISYNA1, JMJD6, JMJD8, JSRP1, KAT8,
KCNC3, KCNH2, KCTD15, KCTD7, KDM5B, KDM8, KDSR, KGD4, KIF22, KIF7, KLC1, KLF2, KLF7, KLHL35, KMT2D, KPNA2, KPNB1, KRABD2, KRABD5, KRTCAP3, LAMA5, LARP7, LEAP2, LETM2, LHB,
LPAR2, LRCH3, LRP2BP, LRP6, LRRC14, LSM5, LSR, LUC7L3, LYRM2, MAGED1, MAP3K11, MAP3K12, MAT2A, MAT2B, MATR3, MAZ, MBD1, MCL1, MCM7, MDP1, MEIS1, MEIS2, METTL23, METTL25B, MFGE8,
MFSD11, MIB2, MIDN, MIF, MLH1, MLLT10, MMACHC, MNMIP1, MPHOSPH9, MPV17, MRM1, MRPL12, MRPL20, MRPL28, MRPL53, MRPS27, MRPS28, MRPS34, MSH3, MSH4, MSL2, MST1, MTA1, MTG1, MTG2,
MTHFS, MTRF1L, MTRFR, MYADM, MYG1, MYH6, MYH9, MYL12A, MYL6, MYL7, MYO1C, NAA50, NANP, NAP1L1, NAT10, NEK8, NEU3, NFE2L3, NFKBIA, NID2, NINL, NIT1, NKIRAS1, NOL7, NOP14,
NOP2, NOP56, NOPCHAP1, NOTCH1, NPM1, NPM3, NR1H2, NRAS, NSD1, NT5C, NUCLEOLIN, NUDT17, NUP54, NXF1, OAZ1, OAZ2, OGA, ONECUT1, ORC6, OVCA2, P2RY11, P4HA1, PABPC1L, PACS1, PAN3,
PANX1, PATZ1, PCBP4, PCGF3, PCID2, PCIF1, PCNT, PDF, PDGFRA, PDHB, PDSS1, PFDN2, PFKFB3, PFKP, PGLS, PHACTR4, PHLDA1, PHLDB1, PHPT1, PHYKPL, PIDD1, PJVK, PKD1, PKM, PKMYT1,
PKP2, PLEKHG2, PLEKHN1, PLK3, PLPP5, PMF1, PNISR, PNKP, PNRC1, PNRC2, POFUT4, POLDIP3, POLE, POLG, POLG2, POLR2A, POLR2C, POM121, POM121C, POMT1, POMZP3, POU2F1, PPFIA2, PPM1A, PPM1D,
PPP4R3A, PPP6R3, PRDX5, PRELID1, PRKAG1, PRKAR1A, PRKD2, PRKRA, PRKRIP1, PRMT1, PRPF31, PRR4, PRR7, PRRC2A, PSIP1, PSMA1, PSMB10, PSMC5, PSMD12, PSMG1, PTMA, PTOV1, PTP4A1, PUM1, PUM2,
PXN, PYGO2, QSER1, RAB1B, RAB24, RAB26, RAB33B, RABEP2, RABGEF1, RABGGTB, RABL6, RACK1, RANGRF, RAP1GDS1, RBL1, RBM25, RBM3, RBPMS, RCC1, RCC2, RCOR3, RECQL4, REEP3, REEP4, REX1BD,
RFC4, RFX3, RHOF, RMI1, RND3, RNF138, RNF225, RNH1, RPL10, RPL13, RPL13A, RPL14, RPL15, RPL17, RPL17-C18orf32, RPL22L1, RPL26, RPL27A, RPL3, RPL4, RPL5, RPLP2, RPS10, RPS10-NUDT3, RPS11,
RPS14, RPS15, RPS15A, RPS19, RPS2, RPS3A, RPS6, RPS6KB2, RPS9, RRM2, RSPH6A, RSRC1, RSRP1, RUFY1, RUSC1, SACK1E, SAE1, SBF1, SCGB3A2, SCN1B, SCRIB, SEC31A, SECISBP2, SELENOW, SEMA6A,
SERPINB9, SET, SETD5, SETD6, SF1, SFPQ, SFT2D1, SFXN5, SGF29, SGSM3, SH2B1, SH2B2, SIL1, SIRT7, SIX5, SLC15A4, SLC25A13, SLC25A36, SLC25A42, SLC26A6, SLC30A9, SLC35A2, SLC35B2, SLC35E2B, SLC38A2,
SLC39A10, SLC3A2, SLC75A1, SLF2, SLFNL1, SMAD6, SMAD7, SMIM10L1, SMIM26, SNAPC5, SON, SP3, SPACA6, SPATA32, SPATS2L, SPNS2, SPRY2, SPTAN1, SQSTM1, SRA1, SRCAP, SRRM2, SRSF2, SRSF3, SRSF6,
SRSF7, SS18, SSBP3, SSU72, STARD7, STK26, STK33, STMN1, STUB1, STX10, SUMF2, SUMO1, SUOX, SYAP1, SYNCRIP, SYNRG, TAF10, TAF15, TAF1D, TALDO1, TBXT, TCAF1, TCAIM, TDP2, TEAD2,
TERB1, TERF1, THAP3, THBS3, THOC5, THOC6, TIGD5, TKFC, TLCD1, TM7SF2, TMEM170A, TMEM179B, TMEM33, TMEM39B, TMEM63A, TMSB4X, TNFRSF12A, TNFRSF25, TOMM6, TP53I11, TPI1, TPM1, TPM4, TPT1, TRAF4,
TRIM28, TRIM37, TRIM39, TRIM65, TRIOBP, TSC22D1, TSHZ3, TSSC4, TTC19, TTC4, TTI2, TTN, TUFM, TWF2, TXNIP, TYMS, UBA2, UBAC2, UBC, UBE2D3, UBE2S, UFSP1, ULK3, UNG, UPF3A,
UQCRC1, USF2, USP1, USP11, USP22, USP32, USP34, USP44, USP45, USPL1, UTP4, VARS2, VCL, VCP, VDAC2, VEGFB, VEZF1, VPS28, VPS35, VWA7, VWCE, WBP4, WDR1, WDR18, WDR27,
WNK4, WNT2, XBP1, XRN1, YIPF2, YJU2B, YPEL4, YTHDF2, YWHAZ, YY1, ZBED8L, ZBTB10, ZBTB37, ZBTB4, ZBTB9, ZC3H10, ZC3H4, ZC3H6, ZCWPW1, ZDHHC14, ZDHHC8, ZFAND5, ZFHX2, ZFP36L1, ZFP36L2,
ZFPL1, ZFYVE21, ZNF121, ZNF143, ZNF213, ZNF23, ZNF292, ZNF33B, ZNF34, ZNF367, ZNF398, ZNF417, ZNF577, ZNF580, ZNF581, ZNF587, ZNF598, ZNF653, ZNF655, ZNF668, ZNF687, ZNF724, ZNF775, ZNF821, ZSWIM7,
ZWILCH, ZZZ3
